chromatin binding
Danio rerio, ZFIN single-gene phenotypes, by affected structure or process

Binding to chromatin, the network of fibers of DNA, protein, and sometimes RNA, that make up the chromosomes of the eukaryotic nucleus during interphase.

Identifier: GO:0003682
Parent terms: is a binding
Aspect: molecular function

Genes whose perturbation gives this phenotype (2):
- ahctf1 (AT-hook containing transcription factor 1): (disrupted) ahctf1<ti262c/ti262c> ZDB-PUB-081105-5
- satb2 (SATB homeobox 2): (decreased process quality) satb2<svn1/svn1> ZDB-PUB-211022-41
